Organism: Rattus norvegicus
Source: TISSUES (Jensen lab), knowledge channel; confidence from 1 to 5
Aspect: BrendaTissueOBO

Genes annotated directly: confidence 4, UniProtKB-RC (666):
Vcpip1, Vim, Cmbl, Psma1, Atp5f1b, Serpina7, Gstt2, Fdft1, Slc46a1, Nolc1, Fgl1, Fdps, Pik3c3, Irf2bpl, Gstk1, Emc2, Yars2, Cygb, Retreg1, Cdipt, Adh1c, Mipep, Ppp3ca, Plg, Adhfe1,
Map2k2, Cyp2b3, Csnk2a1, Dmgdh, Ces1d, Gusb, Eno1, Eef2, Errfi1, Sp1, Galt, Rnf114, Mthfd1, Orai1, Nrbf2, Apeh, Gsto1, Stbd1, Dnajc16, Zdhhc4, Nlrx1, Trib3, F2, Gjb2, Cald1,
Nkx2-1, Atp5mc2, Fzd8, St3gal3, Hivep2, Palmd, Xylt1, Nfs1, Cyp3a2, Pkn1, Hist2h4a-6, Cadm1, Pc, Akr1c14, Tmem230, Ca5a, Ndst1, Pik3c2g, Ogt, Hsd17b4, Pla2g2a, Aldh6a1, Apoa1, Timm17a, Aspdh,
Cds1, Ssbp1, Sult1e1, Gulo, Sumo1, Atp5me, Supv3l1, Psmc3, Ppp2ca, Hist2h4a-2, Ppif, Igf1, Rplp2, Cdo1, Hlf, Pcbd1, Serpina10, Hnf1b, Hrg, Nfia, Kynu, Mbl1, Apmap, Serpina6, Creb3l3,
Fuca1, Lcat, Rpl5, Fth1, Abhd10, Gjb1, Dnase1l3, Cyp51, Ctsb, C8h11orf65, Psmc5, Sdhb, Siae, Tst, Ywhag, Ca3, Qdpr, Med23, Adprm, C8b, Uhrf1, Zftraf1, Acy3, Gckr, Slc46a3,
Mfn2, Rock1, Cpb2, Klf9, Acsl1, Ereg, Nme6, Jpt2, Vdac2, Kng1, Spp2, Lhcgr, Ssr4, Cxadr, Gapdh, Mrgprx3, Adi1, Hist2h4a, Gng5, Acaa2, A1bg, Mterf1, Cp, Decr1, Jun,
Serpina3c, Prss36, Crot, Fh, Dkc1, Fam174a, Apob, Mknk1, Dap, Lipc, Timm23, Dnm1l, Msra, Tymp, Sec61a1, Abcc3, H1f4, Cyp2a1, Avpr1a, Chchd4-ps1, Thrb, Ctsh, Apoa4, Pgam1, Dnph1,
Cox6a1, Pros1, Syncrip, Arf3-2, Syne4-2, Arf3, Sult1a1, Acot7, Mrps7, Gpr157, Sfxn1, Nploc4, Pir, Rmdn1, Insig1, Lamp2, Gys2, Hfe, Plbd2, Vps25, Hsd17b10, Sult1c3, Morf4l2, G6pc1, Apoa5,
Uso1, Ddc, Dgat2, Tomm20, Eif2s3, Slc25a20, Lpcat3, Suox, Faahl, Crh, Rpl39, Hp, Asgr2, Psma4, Psma3, Surf1, Timp1, Nr5a2, Ywhae, Syne4, Igfbp1, Stat3, Masp2, Tdo2, Slc39a8,
Eif5b-2, Rbmx2, Slc17a1, Hsd11b1, Egln2, Atp1a3, Slc25a22, Mtmr12, Alb, Ghr, Coq5, Hnrnpf, Gfap, Slco1b2, Gramd2b, Asgr1, Tm6sf2, Ppm1b, H4c1, Slc28a2, Pcsk9, Tgfb1, Serpina1, Eral1, Chek1,
Ctsl, Rpl37, Ngfr, Psma2, Pigr, Slc25a47, Ssr1, Prkaa2, App, Chp1, Upb1, Ggt1, Sts, Kmo, Gng5-ps3, Thpol1, Atp6v0c, Prlr, Phyhd1, Cast, Scp2, Cd14, Lamb2, Epb41l5, Timd2,
Itpkb, Aldh2, Atp5pf, Alg13, Prdx1, Lrrc59, Pfkfb1, Erp29, Mfn1, Ambp, Gls2, Idi1, Pemt, Pik3r1, Ppp1r7, Pdia3, Kiaa1191, Lmna, Hmox2, Gsta2, Abcg8, Aspg, Tsc22d1, Amacr, Igsf5,
Creld2, LOC103690821-2, U2af1l4, Gh1, Dusp11, Hal, Trip12, Hist1h4b, Psmb2, Inhbb, Atp5f1e, Gchfr, Acox2, Nup98, Tpm4, Uox, Gfm2, Gamt, Gtf2b, Timm44, Tp53i13, Hdac10, Sftpc, Rab11a, Gabarapl2,
Dlat, Prps1, Rdh16, Tmed1, Dpys, Kcnj13, Slc25a3, Cfi, Scarb2, Entpd8, Ogfod3, Cyp7a1, Tax1bp1, Pdia5, Cpt1a, Tmpo, Pkn3, Mrpl16, Shc1, Akr1d1, Hist2h4a-5, Tmem176a, Xylt2, Cox6c, Mindy1,
Nudcd2, Slc27a5, Hao1, Bbox1, Plpp1, Atp4a, Sh3bp5, Cyp2d1, Ncoa2, Cr1l, Slc66a2, Hnf4a, Hmgcr, Sult1b1, Rpl29, Cyb5r3, Pctp, Da2-19, Grpca, LOC103690821-5, Eci1, Baat, Ppm1h, Aldh3a2, Ahsg,
Pum3, Mup4l1, Cd302, Slco2a1, Alas1, Faah, Nqo1, Adtrp, Ctbs, Cyp2e1, Minpp1, P4hb, Mt1a, Inhbc, Tor1aip1, Crym, Sod1, Iyd, Srd5a1, F12, Hist2h4a-7, Serpina3m, Gcsh, Tmem33, Cyp2b2,
Pgm1, Il6st, Rps8, Akr1a1, Osbpl1a, Rpl38-ps3, Srsf5, Pdp2, Hpx, Srd5a3, H4f16, Fabp1, Ppial4d, Pcnp, Pnpla7, Gpx1, Lipa, Serpina11, Cstb, LOC100360087, Adcy5, Septin2, Ei24, Ciao3, Dnajc12,
Mbl2, Nherf1, Alad, Ppdpf, Fads1, Pxmp2, Slc25a46, Apoe, Zfp354a, Gsta4, Gpt, LOC103689947, Acot2, Rpl38, Txn1, Krt8, Ybx1, Rhd, H4c14, Mif, Agmat, Chchd4, Hist2h4a-3, Mis18a, Rpl38-ps1,
Atp5f1a, Hspe1, Ugt2b1, Adh4, Ttr, Ephx2, Nln, Apom, Cyp2c11, Serpind1, Tmem140, Selenok, Hist2h4a-4, Pno1, Rpl37l1, Tfr2, Tat, Gstt1, Qprt, Sds, Shroom2, Nr4a2, Mif-2, Nherf2, Pygl,
Rbbp9, Ilf2, LOC103690821-6, Acadm, Rpl38-ps2, Rpl7a-2, Cyp1a2, Arrdc4, Hk3, Lgmn, Ankle2, Afp, Adrb2, Hsd17b13, Ruvbl1, Ehhadh, Cbs, Gsta1, Cyp4a2, Pex11a, Cwc15, Rxra, Tmco1, Tmem41b, Slc22a1,
Akr7a3, Mterf4, Nme4, Inha, Ppia, LOC103690821-3, Stxbp2, Ufm1, Agxt, Pmpcb, Adcy6, Acox3, Dus1l, St6gal1, Set, Gtpbp8, Rtn3, Psph, Chrna3, Thpo-2, Aars1, Suclg1, Cpn1, Spr, Rup2,
Oat, Ywhaz, Psmb1, Aldh1a1, Selenop, Eif1a, Cyp2c6, Ctsc, Synj2bp, Pon1, Eri1, Rida, Mrpl2, Otc, Pex5, Sdc2, Ech1, Sde2, Taf9, Rprm, Pcyt1a, Nsfl1c, Ahcy, Pkn2, Mt2,
Gpam, Eif5, Alpl, Stat5b, Nos2, Trappc13, Snf8, A2m, Atp5pd, Hsd17b6, Tomm22, Apoc1, Slc9a2, Sec31a, Masp1, Hnrnpm, Ormdl3, Psmb3, Apof, Cyp27a1, Dram2, Hpn, Cyb5a, Golga5, Abcd3,
Csnk2b, Got2, Nr0b2, Dars1, Spsb2, Vdac3, Cebpb, Sord, Xdh, Nup210, Nr1h3, Slc25a40, Ssr3, Rmdn2, Acp1, Foxa1, Dnajc22, Tpp1, Epas1, Fah, Lmnb1, Fxyd6, Igfbp2, Rpl31-ps12, Gck,
Adk, Cyp2c7, Aifm1, G0s2, Rpl38-ps9, Grb7, Tk1, Pex3, Igfbp4, Gne, Azgp1, Igfbp3, Comt, Ftcd, Ces1c, Arfgap1, Rbmx, Aga, Macroh2a1, Prps2, Ppp2r2a, Maob, Ppp2cb, Maoa, Ctsd,
Ido2, Igfals, Ldha, Agmo, Pxmp4, Hist1h4a, Hsd3b5, Pck1, Pah, Tbce, Etfa, LOC103690821-4, Aqp9, Thrsp, Slc10a1, Cand1, Cyp4a1, Ptp4a1, Ftl1, Fgb, Acly, Nt5e, Tmt1b, Gnmt, Ddt,
Rbl2, Txnrd1, Fbp1, Tm4sf4, Coq8a, Vdac1, Pxdc1, Echs1, Arg1, Gabarapl1, Mgmt, Zcchc2, Hnf1a, Cat, Rbp1, Abcb11

Further genes annotated to more specific terms (7):
Atp5po, Ggh, Gtf3c1, Hif3a, Ptger3, Shank2, Spink1

Term: liver
1: A large very vascular glandular organ of vertebrates that secretes bile and causes important changes in many of the substances contained in the blood (as by converting sugars into glycogen which it stores up until required and by forming urea). 2: Any of various large compound glands associated with the digestive tract of invertebrate animals and probably concerned with the secretion of digestive enzymes.
Identifier: BTO:0000759
Parent terms: is a digestive gland; is a viscus
Child terms with annotated genes: hepatocyte (7)
